Debaryomyces hansenii: curated Gene Ontology annotations
Source: UniProt-GOA
Evidence codes: ISS sequence or structural similarity

cytoplasm (cellular component, GO:0005737)
- P82902 (Superoxide dismutase [Cu-Zn] 2): located in, ISS

superoxide dismutase activity (molecular function, GO:0004784)
- P82902: enables, ISS
